# utilization of carbon source: increased rate (D-xylose)

Organism: Saccharomyces cerevisiae S288C
Source: Saccharomyces Genome Database phenotype annotations

Genes whose perturbation gives this phenotype (1):
- CYC8 (transcription regulator CYC8): reduction of function, classical genetics PMID:28363963

Parent terms: is a utilization of carbon source: increased rate
